Organism: Homo sapiens
Source: Enrichr library GeDiPNet 2023
Set type: genes associated with a disease
Resource: http://gedipnet.bicnirrh.res.in/

Genes (134):
- ACTG2 (actin gamma 2, smooth muscle)
- APC (APC regulator of Wnt signaling pathway)
- ARL3 (ARF like GTPase 3)
- ARL6 (ARF like GTPase 6)
- ARL6IP6 (ARF like GTPase 6 interacting protein 6)
- ASXL1 (ASXL transcriptional regulator 1)
- ATN1 (atrophin 1)
- B3GLCT (beta 3-glucosyltransferase)
- B9D1 (B9 domain containing 1)
- B9D2 (B9 domain containing 2)
- BBIP1 (BBSome interacting protein 1)
- BBS1 (Bardet-Biedl syndrome 1)
- BBS10 (Bardet-Biedl syndrome 10)
- BBS12 (Bardet-Biedl syndrome 12)
- BBS2 (Bardet-Biedl syndrome 2)
- BBS4 (Bardet-Biedl syndrome 4)
- BBS5 (Bardet-Biedl syndrome 5)
- BBS7 (Bardet-Biedl syndrome 7)
- BBS9 (Bardet-Biedl syndrome 9)
- BUB1 (BUB1 mitotic checkpoint serine/threonine kinase)
- BUB1B (BUB1 mitotic checkpoint serine/threonine kinase B)
- BUB3 (BUB3 mitotic checkpoint protein)
- CC2D2A (coiled-coil and C2 domain containing 2A)
- CCDC28B (coiled-coil domain containing 28B)
- CD96 (CD96 molecule)
- CEP290 (centrosomal protein 290)
- CEP55 (centrosomal protein 55)
- CEP57 (centrosomal protein 57)
- CFAP418 (cilia and flagella associated protein 418)
- CHRM3 (cholinergic receptor muscarinic 3)
- CPT2 (carnitine palmitoyltransferase 2)
- CREBBP (CREB binding lysine acetyltransferase)
- CSPP1 (centrosome and spindle pole associated protein 1)
- DHCR7 (7-dehydrocholesterol reductase)
- DHODH (dihydroorotate dehydrogenase (quinone))
- EDNRB (endothelin receptor type B)
- EP300 (EP300 lysine acetyltransferase)
- EYA1 (EYA transcriptional coactivator and phosphatase 1)
- FGFR3 (fibroblast growth factor receptor 3)
- FLI1 (Fli-1 proto-oncogene, ETS transcription factor)
- FRAS1 (Fraser extracellular matrix complex subunit 1)
- FREM1 (FRAS1 related extracellular matrix 1)
- FREM2 (FRAS1 related extracellular matrix 2)
- FZD3 (frizzled class receptor 3)
- GATA3 (GATA binding protein 3)
- GPC3 (glypican 3)
- GPC4 (glypican 4)
- GREB1L (GREB1 like retinoic acid receptor coactivator)
- GRIP1 (glutamate receptor interacting protein 1)
- HDAC4 (histone deacetylase 4)
- HDAC8 (histone deacetylase 8)
- HNF1B (HNF1 homeobox B)
- HNF4A (hepatocyte nuclear factor 4 alpha)
- HOXD13 (homeobox D13)
- IFT172 (intraflagellar transport 172)
- IFT27 (intraflagellar transport 27)
- INPP5E (inositol polyphosphate-5-phosphatase E)
- KANSL1 (KAT8 regulatory NSL complex subunit 1)
- KAT6B (lysine acetyltransferase 6B)
- KIF4A (kinesin family member 4A)
- KITLG (KIT ligand)
- KLHL7 (kelch like family member 7)
- KMT2A (lysine methyltransferase 2A)
- LETM1 (leucine zipper and EF-hand containing transmembrane protein 1)
- LHX1 (LIM homeobox 1)
- LMOD1 (leiomodin 1)
- LZTFL1 (leucine zipper transcription factor like 1)
- MBTPS2 (membrane bound transcription factor peptidase, site 2)
- MCTP2 (multiple C2 and transmembrane domain containing 2)
- MITF (melanocyte inducing transcription factor)
- MKKS (MKKS centrosomal shuttling protein)
- MKS1 (MKS transition zone complex subunit 1)
- MYH11 (myosin heavy chain 11)
- MYLK (myosin light chain kinase)
- NELFA (negative elongation factor complex member A)
- NIPBL (NIPBL cohesin loading factor)
- NOTCH3 (notch receptor 3)
- NPHP1 (nephrocystin 1)
- NPHP3 (nephrocystin 3)
- NSD2 (nuclear receptor binding SET domain protein 2)
- NXN (nucleoredoxin)
- OFD1 (OFD1 centriole and centriolar satellite protein)
- PAX2 (paired box 2)
- PDGFRB (platelet derived growth factor receptor beta)
- PEX1 (peroxisomal biogenesis factor 1)
- PEX10 (peroxisomal biogenesis factor 10)
- PEX11B (peroxisomal biogenesis factor 11 beta)
- PEX12 (peroxisomal biogenesis factor 12)
- PEX13 (peroxisomal biogenesis factor 13)
- PEX14 (peroxisomal biogenesis factor 14)
- PEX16 (peroxisomal biogenesis factor 16)
- PEX19 (peroxisomal biogenesis factor 19)
- PEX2 (peroxisomal biogenesis factor 2)
- PEX26 (peroxisomal biogenesis factor 26)
- PEX3 (peroxisomal biogenesis factor 3)
- PEX5 (peroxisomal biogenesis factor 5)
- PEX6 (peroxisomal biogenesis factor 6)
- PIEZO2 (piezo type mechanosensitive ion channel component 2)
- PIGN (phosphatidylinositol glycan anchor biosynthesis class N)
- PKD1 (polycystin 1, transient receptor potential channel interacting)
- PKD2 (polycystin 2, transient receptor potential cation channel)
- PORCN (porcupine O-acyltransferase)
- RAD21 (RAD21 cohesin complex component)
- RECQL4 (RecQ like helicase 4)
- ROR2 (ROR family WNT receptor 2)
- RPGRIP1 (RPGR interacting protein 1)
- RPGRIP1L (RPGRIP1 like)
- RSPO2 (R-spondin 2)
- SALL1 (spalt like transcription factor 1)
- SDCCAG8 (SHH signaling and ciliogenesis regulator SDCCAG8)
- SETD5 (SET domain containing 5)
- SIX1 (SIX homeobox 1)
- SIX5 (SIX homeobox 5)
- SMC1A (structural maintenance of chromosomes 1A)
- SMC3 (structural maintenance of chromosomes 3)
- SNAI2 (snail family transcriptional repressor 2)
- SNRPB (small nuclear ribonucleoprotein polypeptides B and B1)
- SOX10 (SRY-box transcription factor 10)
- SPECC1L (sperm antigen with calponin homology and coiled-coil domains 1 like)
- TALDO1 (transaldolase 1)
- TBX18 (T-box transcription factor 18)
- TCTN2 (tectonic family member 2)
- TFAP2A (transcription factor AP-2 alpha)
- TMEM107 (transmembrane protein 107)
- TMEM216 (transmembrane protein 216)
- TMEM231 (transmembrane protein 231)
- TMEM67 (transmembrane protein 67)
- TMEM70 (transmembrane protein 70)
- TRIM32 (tripartite motif containing 32)
- TRIP13 (thyroid hormone receptor interactor 13)
- TTC8 (tetratricopeptide repeat domain 8)
- VHL (von Hippel-Lindau tumor suppressor)
- WDPCP (WD repeat containing planar cell polarity effector)
- WNT3 (Wnt family member 3)

Set: Multicystic Renal Dysplasia
